GO term: hepatocyte cell migration
Species: Mus musculus
Database: Gene Ontology annotations
Description: The orderly movement of a hepatocyte during the development of the liver. Hepatocytes emerge from the hepatic epithelium, populating the septum transversum and lateral mesenchymal areas of the hepatic lobes.
Identifier: GO:0002194
Parent terms: is a cell migration
Aspect: biological process
Evidence codes: IMP mutant phenotype

Genes annotated directly (1):
- Prox1 (prospero homeobox 1): acts upstream of or within, IMP (occurs in liver; results in movement of hepatocyte) PMID:10888866
